# positive regulation of Arp2/3 complex-mediated actin nucleation

Organism: Aspergillus nidulans FGSC A4
Source: Gene Ontology annotations
Aspect: biological process
Evidence codes: IEA electronic annotation

Any process that activates or increases the frequency, rate or extent of Arp2/3 complex-mediated actin nucleation.

Genes annotated directly (2):
- ANIA_05778 (WD40 repeat domain-containing protein): involved in, IEA
- ANIA_06341 (coronin): involved in, IEA

Identifier: GO:2000601
Synonyms: positive regulation of actin filament branch nucleation; positive regulation of branched actin filament nucleation
Parent terms: is a regulation of Arp2/3 complex-mediated actin nucleation; is a positive regulation of actin nucleation
Regulates: positively regulates Arp2/3 complex-mediated actin nucleation
